Organism: Rattus norvegicus
Source: Rat Genome Database disease ontology annotations
Evidence codes: ISO sequence orthology

Genes annotated directly (2):
- Psat1 (phosphoserine aminotransferase 1): ISO from CTD
- Phgdh (phosphoglycerate dehydrogenase): ISO from CTD; ISO from OMIM; ISO from ClinVar PMID:14645240

Disease: Neu-Laxova syndrome 1
A serine deficiency that is characterized by multiple fatal malformations including ichthyosis, microcephaly, central nervous system abnormalities, limb deformities, intrauterine growth restriction, proptosis, anasarca, and micrognathia, and has material basis in autosomal recessive inheritance of mutation in the PHGDH gene on chromosome 1p12, causing issues producing the amino acid serine.
Identifier: DOID:0080076
Parent terms: is a serine deficiency; is a microcephaly; is a ichthyosis; is a Fetal Growth Retardation; is a Congenital Limb Deformities; is a Multiple Abnormalities
